Decreased Nerve Conduction Velocity MP:0008814
Mus musculus, Enrichr library MGI Mammalian Phenotype Level 4 2024

Set type: genes associated with a phenotype
Resource: http://www.informatics.jax.org/

Genes (33):
- Mpz (myelin protein zero)
- Sh3tc2 (SH3 domain and tetratricopeptide repeats 2)
- Nfasc (neurofascin)
- Gnpat (glyceronephosphate O-acyltransferase)
- Mbp (myelin basic protein)
- Fgd4 (FYVE, RhoGEF and PH domain containing 4)
- Gmppa (GDP-mannose pyrophosphorylase A)
- Gdap1 (ganglioside-induced differentiation-associated-protein 1)
- Ighmbp2 (immunoglobulin mu DNA binding protein 2)
- Ebf2 (early B cell factor 2)
- Phyh (phytanoyl-CoA hydroxylase)
- MORC2
- Prx (periaxin)
- Cfap276 (cilia and flagella associated protein 276)
- Cd86 (CD86 antigen)
- Plec (plectin)
- Cacnb4 (calcium channel, voltage-dependent, beta 4 subunit)
- Cntnap1 (contactin associated protein-like 1)
- Ndrg1 (N-myc downstream regulated gene 1)
- Lrsam1 (leucine rich repeat and sterile alpha motif containing 1)
- Fig4 (FIG4 phosphoinositide 5-phosphatase)
- Lpin1 (lipin 1)
- Lep (leptin)
- Nrcam (neuronal cell adhesion molecule)
- Tnr (tenascin R)
- Septin8 (septin 8)
- Pmp22 (peripheral myelin protein 22)
- Erbin (Erbb2 interacting protein)
- Canx (calnexin)
- Gars1 (glycyl-tRNA synthetase 1)
- Lama2 (laminin, alpha 2)
- Egr2 (early growth response 2)
- Scn8a (sodium channel, voltage-gated, type VIII, alpha)
